Disease: Social Communication Disorder
Species: Rattus norvegicus
Database: Rat Genome Database disease ontology annotations
Description: Persistent difficulties in the social uses of verbal and nonverbal communications. (DSM-V)
Identifier: DOID:9007072
Synonyms: Pragmatic Communication Disorder; Social Communication Disorders
Parent terms: is a communication disorder
Evidence codes: ISO sequence orthology

Genes annotated directly (1):
- Gabra5 (gamma-aminobutyric acid type A receptor subunit alpha 5): ISO from CTD PMID:27231709
